Gene set: PMC4674888 F12
Species: Homo sapiens
Database: Enrichr library PFOCR Pathways 2023
Study: PMC4674888
Set type: genes read from a pathway figure of a published paper
Resource: https://pfocr.wikipathways.org/

Genes (10):
GSK3B, MARK2, ACTB, AP2A2, MSN, MAPT, RDX, LRRK2, NSF, AP2A1
